Organism: Homo sapiens
Source: Enrichr library ENCODE TF ChIP-seq 2015
Set type: target genes near binding peaks of a transcription factor in ChIP experiments
Resource: http://genome.ucsc.edu/ENCODE/downloads.html

Genes (1329):
ATRIP, WDPCP, SYNJ1, RALGAPA1, DENND1B, NUDT9, LOC100302640, L3MBTL2, ZNF426, CEP78, BLTP3A, ABHD10, PSMG3, JPX, ANKS6, LGALS1, SNRNP27, ANAPC16, RHEBL1, DDX12P, INSIG1, TICAM1, ZBED5, ABHD17A, FCSK,
RLF, SAMHD1, BLTP3B, MRPS2, TAF1B, PRORSD1P, DOK7, TIMP2, PLA2G3, NOM1, VPS11, EDEM1, RPS6KA1, GNAI2, FZD1, ZNF37BP, DPH3, BLVRA, CASC2, ABCD1, ZNF843, SUN1, MRPL44, BACE1, NUDC,
SLC26A2, SPATA13, SRP14, UBE2A, TRIOBP, EVPL, KRR1, MCMDC2, SKA1, IQSEC2, POFUT3, TTLL13, OPN3, LOC100507588, FAM229B, SUPT3H, LARP6, RAB25, SPDYA, TRPS1, KBTBD8, LOC643339, PSMA7, FZD3, FYRD1,
ARSA, NSL1, RNF126, CPD, CMTM7, XPR1, HTT, FIBP, LRWD1, ATP2B4, UPF1, PTDSS2, INTS1, SUPT5H, ATG14, THRAP3, ADGRG6, CCDC137, NDUFA1, GNA13, PNN, SMYD4, MFN2, WDR59, SLC38A6,
BAX, MAST4, LRP10, RABGAP1, UBE3D, RHBDL2, ZNF747, BRPF1, ARHGAP12, PSPN, VPS13D, CCDC138, CENPF, POM121C, CHDH, STAT5B, SNU13, XRCC2, TET1, IARS1, BTD, DHRS1, DTL, TMEM131, STX12,
BCL2L2-PABPN1, ARHGEF2, AIP, ZNF764, SPAG16, TRIM38, CPT1C, FAM110A, SPAST, PIGG, CCT6A3P, ZNF345, DPH2, NOP53, GPKOW, MARS2, CEP41, METTL25, PGS1, CCDC120, PAICS, CD47, ZNF398, COPS4, CDKL2,
MYZAP, CRLF3, MAFG-AS1, SENP5, NMU, FMNL3, DPH1, MRPS15, NDUFB5, EIF5B, ACAT1, GAMT, RANGRF, ZNF611, DPH5, CDK11A, C11ORF48, PBK, NR1H2, ANKRD13C, PRAF2, KCNJ12, ZNF805, TRIP4, ZNF605,
PLRG1, PDIA4, NSMCE1, DCP1A, CKB, ORC5, ADAM9, NOTCH2NLA, GRAMD2A, HPRT1, DNAJB5, KLHL24, KATNAL2, PPCS, RABEP1, UBTD2, NIT1, ULBP2, ARFGEF1, OGFR, OGT, DDX51, CDADC1, KANK2, SGTA,
STOML1, NAA20, RSAD1, GPRASP3, RHOV, MAP3K13, SLC29A3, TRNP1, PMS2P3, NPC1, AGPS, KLF15, TMEM70, RAB7A, ZBED2, CSPP1, BTBD10, CFAP20DC, SERAC1, R3HCC1, COPS6, VWA8, WASHC2A, RBIS, NOSIP,
SKIC3, ZNF763, YKT6, CHMP4C, GON7, NDFIP1, KIF1A, LRRC8E, RPS16, OCIAD2, ATP6V1C1, TRIAP1, RAB2B, TRIM4, C1orf74, CLYBL, PSMD6, EXO5, MRPL15, DNAH14, TXNDC12, LOC389458, GTF2F2, HSBP1, ORC2,
TJAP1, GSTCD, TAF2, TSPYL4, GADD45G, PDIA3, ABTB3, RAB1B, SPAG1, TAF15, GNB1, CSTF3, EPC2, TLL2, TMEM260, ST7L, POLR3GL, RNF115, AHNAK2, TMEM126A, DGAT1, NHLRC2, RNF215, LLGL1, MECR,
B3GNT3, LDAF1, ESYT3, ADPRH, SRRM1, MRPS24, RRN3, KIAA1586, IGFN1, MLF1, AHI1-DT, GDF15, AZIN2, C1D, GCOM1, PDE7B, ARFRP1, SMOX, KIAA0825, NOD1, POLA1, DEF8, ILRUN, TMF1, TMCO4,
SDCBP, PRSS22, SIK1, KIF2C, FECH, IFT38, ARHGAP17, HSF2, ENPP4, SPIN2B, LOC728613, PRKRA, DMAP1, CAND1, SLAIN2, NHLRC1, ZNF554, TAF1A, ZNF491, DCAF15, KCNJ2-AS1, HSD17B11, CACNA2D1, POLR1H, COQ10B,
ATP1B3, SLC9B1, CCDC80, MCM2, RAB3D, ZNF271P, FN3KRP, NDUFA7, P2RY2, NUFIP1, CILK1, MPLKIP, GPAT4, SUOX, CDC27, EMC2, NCSTN, FAM13A, TMUB1, EPHB3, TMED7, ZNF500, MFSD2A, NOL10, TMEM97,
AACS, FCHSD1, JAK1, NECAP2, ARL2BP, RABL2B, MCEE, SF3B1, ERICH5, CIAO2B, COMMD1, POLR2C, CLUHP3, USP13, EML4, PARPBP, MOB3C, HNRNPA3, AMIGO1, TNS1, STIMATE, RPS6KA4, SNRNP48, CRK, CORO1A,
BAP1, FKBP1B, NENF, LOC100287765, CPSF4, HSF2BP, PPIL4, WIPF1, PTPN18, SREBF2, CHAF1B, TTC4, SLC36A1, ZNF273, HES2, CLMB, ZNF696, UBXN7, PLXNA3, CEBPZ, PTRH1, TENT5A, RASSF3, AKR7A2, FAM227B,
IBA57, ACO1, DHDDS, IKZF5, OXR1, PRKAB1, TCEAL9, ZNF346, LOC100131347, MAP3K11, ATP6V0E1, TBC1D15, MRPL22, MAN2B2, AKR1B1, FAM149B1, LOC100507266, KNOP1, DCTN5, DLGAP5, MMAB, MELK, CA5B, MOCS2, OCRL,
PWP1, HBS1L, RPS6KB2, MED18, DCK, RNF8, STYXL1, CPEB2, TOP3B, RND3, PGPEP1, EPS8L1, HCCS, LOC284408, TMEM45B, BTF3, WASHC2C, HEBP2, MPP3, MAFK, GXYLT1, TAB1, SPRY1, RASGEF1B, GTF2H5,
PLCG2, DHDH, FADS3, SCAND2P, ZNF593, NR1D1, ORC3, PPARGC1B, APPL1, PPP2R1B, COMMD3, SYTL1, RHBDD2, KLHDC9, ABCC5, ZNF224, RFC1, RBM23, PFDN1, COX6B1, ZDHHC2, LMOD1, ZNF25, AOPEP, SYNRG,
ZCCHC9, SMARCC1, LOC730755, TUBD1, EFNA4, ZNF765, CCDC61, CYP2U1, LINC00240, RBM19, PPTC7, LAMB3, ZNF875, PDE3B, HEBP1, PROSER2, WNT9B, BAIAP3, ADPGK, METTL14, SLC12A7, FRS3, AVL9, CDC42EP2, STAG3L4,
NDUFAF1, COPB1, GON4L, GBA1, RAD51C, SMPDL3B, INPP4A, ACSL1, ARPC1A, SELENOK, CCDC32, ZNF621, WASHC5, RDM1, DERL3, HSD3B7, CASP8, SEC22B, IFT43, ZNF45, TRAPPC2L, KIF9, CWF19L2, RASSF5, TDP2,
ARAP2, ZNF416, RTL8C, NUP50, OGFRL1, ZNF266, ZNF382, ZNF559-ZNF177, RRP1B, GUSBP1, DEPDC7, IFT122, TBCEL, AP4B1, AKAP5, S100A14, NDUFS7, SRSF9, PKD2, ZNF517, STK24, NICOL1, TFCP2L1, LOC92249, SNRK,
NSUN3, TBX2, DKK1, SLC35B3, STAU1, DLL4, BAMBI, TCAIM, DDHD1, ZNF48, INTS5, TFB1M, YIPF2, ANAPC1, LGALS8-AS1, HEATR1, MAN2B1, WRNIP1, FRS2, TOR1AIP2, MOGAT1, LOC285074, ZNF451, IL4I1, SLC30A9,
C5orf63, PPIB, ELAPOR2, KCTD5, LOC730101, CWC22, HDGFL2, PMAIP1, MFSD1, C2CD4A, HDAC3, ELOVL7, CCDC88A, RPL9, ZNHIT6, G2E3, ZFYVE26, SLC25A16, DENR, EFNB3, TPCN2, TRAPPC11, LOC100506305, CREB1, NEIL2,
ATP6AP1, ZNF445, TRAPPC5, RRP7A, ILKAP, OSBPL2, THAP8, CSRP2, SPRED2, TMCO6, CDK7, SPTLC1, SH3BGRL2, BCKDHA, NOPCHAP1, ATOX1, COL2A1, FAM47E, SLC25A44, GNG3, ZNF281, CDKN2C, SDHA, IGFBP7, KCNF1,
TTF1, PIP4K2A, VCPKMT, SERPINE1, ARHGEF18, HELZ2, HAS3, CDC6, UNC45A, SPPL2B, UBXN1, CCDC43, PHLDA3, LTN1, GLTP, C1orf52, MCOLN3, RALGPS1, CASTOR3P, CCDC69, GPATCH2L, MNS1, FASTKD4, CLTB, SMIM8,
ABTB2, ZNF155, LOC441242, RIN3, XK, RNPC3, NUP153, MPV17L2, TNNC1, ST3GAL5, TMC6, SHKBP1, IL17RC, UBA3, FBXO43, BRMS1, UTP18, ALG14, COMMD3-BMI1, CLIP2, HELLS, KLHL18, NME1, QRSL1, ARL6IP1,
PANK3, MRPL39, UEVLD, ALG12, TMX3, SC5D, PRDM2, TRMT5, ECHS1, SPC24, FPGT, C17orf58, ZNF625-ZNF20, CFAP263, ITPR1, UGGT1, PSMD4, DNTTIP2, MRPS17, EDN2, CTSW, HILPDA, TMEM107, CHRNA5, SMG6,
ZNF577, H3C13, TUBB2A, ERCC6L, HACD4, TRMT6, MTHFSD, UBE4A, COMT, KBTBD6, YPEL2, LOC340037, CENPO, CSTPP1, ZNF69, LRRC40, CRISPLD1, TBC1D9B, FKTN, UTP25, ZNF292, CCDC57, COA6, MED31, LOC401588,
DIS3L2, LRRK1, MCUB, SPR, MPPED2, FAM120AOS, DRG2, COX17, ZNF324, HS3ST3A1, ZBTB7A, SLC9A7P1, PREP, EMC3, PALB2, ABCB7, DNAJC24, RAB12, S100A16, URM1, CDH1, HUS1, ZBTB48, RBM38, ZNF594,
METTL2B, KLHDC4, LACTB, ZNF773, TRIM32, DTWD2, MAVS, SRPRA, LOC442421, CXCL3, CHCHD1, GAL, CNPPD1, RFC3, LOC285441, DNAJC18, RPAP2, NDUFB6, TGM2, COX10, PSD3, PSMG4, IFT88, BCL2L2, HEYL,
RANBP6, STRADB, TAF13, KDM4C, SLC6A13, THSD1P1, RANBP2, EPB41L2, BNIP3L, NBPF3, DISP3, ZNF436-AS1, SPATA7, KIF16B, MANSC1, NGDN, RARS1, ANKRD39, SNX18, NEURL2, SMIM20, CNPY4, LOC100506207, ZSWIM1, SNX24,
DDA1, CABIN1, LOC100130581, ZNF449, MIX23, RTL8A, MBNL2, LCLAT1, KLHL2, SLC25A39, CENPK, UBE2W, PLEKHO1, LOC439994, FAM114A1, EFCAB12, LOX, LYAR, IRF6, RP9, PSMG3-AS1, SMG9, TRIM11, POLRMT, RAB32,
HMGN2, RAD18, OIP5, ALKBH1, CDKL5, ZBTB17, TIMM29, DHX30, GSTT1, KRAS, TFPI2, ZC3HC1, COX18, LOC100289495, ALAS1, F2RL1, CAB39, ZNF619, NEU3, TOPBP1, MIS18A, TNS3, ATP1B2, CFAP298, SNAPC2,
LOC100505738, LAS1L, AQR, MRPS21, PPP2R5B, UBR1, NPAS2, TBC1D13, TCEA1, EPHA6, RARA, LOC401397, PIDD1, TBX20, BBS4, CHCHD2, ZNF44, FPGT-TNNI3K, TGFBR1, USP45, CWF19L1, LRRIQ3, PREX1, PLEKHJ1, LOC100129480,
SAR1B, ATP5MG, CXorf38, CD81, ZNF212, ADGRF1, ECE1, RBBP8NL, SPAG5, EBPL, YAE1, TGDS, TPST2, PSMA6, KCTD8, APOOL, ENKD1, ATXN1L, PAQR5, FRMD3, BET1, SLC35F6, DDX10, EHD1, PLEKHM3,
HDAC4, RAI14, TRAPPC3, ABHD13, ZNF23, WDR12, LOC100272228, DNTTIP1, ZSCAN20, KCNE3, SF3B5, CDKL3, THOC2, CDC37L1, BAK1, SESTD1, CCNE1, SCAND3, DHX57, FOXS1, ZNF614, LGALSL, FLYWCH1, NPPC, ZNF579,
SBNO2, APMAP, FAU, RPL36AL, ACBD5, PUS1, BLNK, ARFGAP1, ZNF625, LBH, PLAU, ACER2, SIN3B, IGFBP5, ACER3, NARS1, LOC96610, TENT5B, MIR320A, SUDS3, CEND1, SRP68, CDPF1, PILRB, PROSER1,
CENATAC, RTL8B, ZNF566, XRCC5, PHLDA2, UBA1, ETFB, YIF1A, LMLN, MOCOS, MIR4497, SDHAF1, NUP133, SPRYD3, XRRA1, ZNF417, SLMO2-ATP5E, EIF3D, FBXL2, SPRYD7, ENGASE, COL6A2, UAP1, SELENOW, ATF6B,
PARP16, ADAM8, IGHMBP2, CTU2, SUV39H1, PDZRN3, ZSWIM6, TMEM63A, MYCBP, GPR39, GSTK1, ZNF101, WDR83OS, MED4, COL4A5, METAP1D, CCNT2, DLG5, CEBPA, SGO1, GEN1, THAP5, LIG4, MDM4, OLFML2A,
SEPTIN7, UGGT2, ATP6V0A1, SRSF11, LOC440288, GPCPD1, TPX2, TIMM17A, PEBP1, STIMATE-MUSTN1, GAK, POLR3D, SRXN1, MRPL21, HMGXB4, WDR89, AAGAB, WNT7B, PRELID3B, ISCU, IFT56, RPL23AP7, LRRC3, NXPE3, LOC100505549,
SKP2, CAV1, ACSF3, WBP2NL, POTEF, MCIDAS, LOC100506866, FSIP1, CDC123, LOC100506233, IQCB1, KIF4A, CIP2A, GEMIN2, NUF2, CYB5B, GLIPR2, TOMM22, PCSK5, NAA38, ZNF573, STXBP2, SLC25A37, CFAP36, ZNF234,
MTERF1, INPP5J, TMEM106A, MMP17, ASL, PADI2, NEDD1, FLCN, FOXA1, TFAP2E, LRRC47, ZC2HC1A, SCARB1, CCNK, WFDC3, UBE2T, ZDHHC9, RAB9A, MRPS18A, MERTK, AGL, BCL7C, NEDD4L, DCP2, TAF4B,
SDSL, C11orf71, ASAH2B, ASB3, RABEPK, L3MBTL1, ZNF205, AFTPH, YJU2, TMSB15B, CGRRF1, XTBD1, MARK3, CHIC2, PXK, PML, PIEZO1, HAUS5, LIN52, CES2, ME2, SEMA4F, SLC37A3, TTC1, EEPD1,
UBE2V1, NDUFV1, EFCAB7, COMMD9, TANC1, PFDN2, SELENOS, FGF9, C3orf38, GET1, SASS6, ATP1A1, HNRNPUL1, EXOC4, LOC728323, MELTF, EIF3F, COQ5, EOLA2, CCNYL1, THAP3, PEX14, SUPV3L1, ZFP82, LARS1,
ALDOA, MAN1A1, PSMD12, ALDH1B1, ATF7IP2, ATP5F1D, SGO2, ZNF700, POGLUT1, NIN, PLEKHH2, MOAP1, ZNF610, EOLA1, GEMIN7, ZFP37, ALG6, RADX, VPS53, UBL5, CTDSPL2, LOC100288974, DBNL, SLC9A6, MPHOSPH10,
COPE, SOCS3, EPHB2, ZCRB1, TMEM106B, LIMK2, EEF1DP3, MED28, CDK11B, TSR2, TPST1, PABPC1L, HMGCLL1, CAMLG, ABT1, COPS2, PGM2, TNFAIP8, TTPA, GFOD2, ERLEC1, AHI1, RRS1, SNAPC1, POLR2J4,
EEFSEC, LIMCH1, ARFIP1, RNGTT, MXD4, GALNT12, GPATCH4, EPN1, NDUFB9, ZMAT2, POU4F1, CDIN1, TMEM87A, USB1, NEK2, ZDHHC3, MAPK1, FAHD2A, KRABD3, ACTR6, PRIM2, WDR6, ABHD17C, LOC550643, MCAM,
MTF2, GATC, LOC100131067, COL4A1, FOSB, ZNF227, MPP1, CANT1, IRF5, ATE1, DDX21, ATM, DAGLB, LOC100506963, NDUFAF7, TSEN2, MRPL28, KDM2A, SLC35D2, PDK1, ARMC1, LOC100507589, ZMAT3, ZNF783, UCHL5,
ADHFE1, PRPF18, CCT6A, CDC73, TMED7-TICAM2, SLC35E4, TTC28-AS1, SLC8B1, RNF25, MARCHF2, PLD3, MRPL45, COA5, COA7, PLK5, GPR180, TNRC18, ATP1A1-AS1, POLR2D, TACO1, OSR2, CEBPD, MRPL32, G6PC3, AMDHD2,
RICTOR, BBS10, MRPL52, SPEF2, DCUN1D1, CTU1, MED1, RPS6KC1, VPS18, PDZD11, MARCKS, SNPH, EPG5, GNG10, ALG5, BBS5, PDSS2, WDR83, LOC730091, PRICKLE3, DKC1, ELP4, GLOD4, NSMF, LUC7L3,
COCH, ARMC2, LOC100507501, EGLN3, WDR70, GPX8, ZNF556, HTRA3, DNLZ, ZNF503, DLX3, SETDB1, ZNF431, GCDH, ZNF226, TATDN1, KIF2A, CASTOR1, DTYMK, AXIN1, SUSD2, AFF4, NIPBL, CCT3, PLOD1,
ACAD10, JRK, MYOF, AGPAT4, DHRS13, PRAP1, PPM1B, BIK, POLR2E, SLFN5, JMJD4, TRIT1, LOC100505826, RBM4, DCTPP1, RNF11, CEP20, BBS1, FKBP15, LCMT1, PRDM10-DT, AIRIM, PIAS3, LOC253039, RBM34,
POLR1C, PSMD3, FRMD8, HOXD13

Set: POLR2A ECC-1 hg19
